Organism: Mus musculus
Source: Gene Ontology annotations
Aspect: biological process
Evidence codes: IBA biological aspect of ancestor; IMP mutant phenotype

Genes annotated directly (2):
- Aire (autoimmune regulator): involved in, IMP PMID:19015306; IBA
- Foxn1 (forkhead box N1): involved in, IMP PMID:21109991

GO term: thymus epithelium morphogenesis
The process in which the thymus epithelium is generated and organized.
Identifier: GO:0097536
Synonyms: thymic epithelium morphogenesis
Parent terms: is a morphogenesis of an epithelium; part of thymus development
